Organism: Homo sapiens
Source: Enrichr library Rummagene signatures
Set type: gene sets mined from supplementary tables of open-access papers
Resource: https://rummagene.com/

Labelled up (136):
KSR1, MRC2, BRDT, YES1, IRAK2, PIP4K2C, PRKCA, PDGFRA, BMP2K, PI4K2A, OBSCN, PIP5KL1, EPHB6, PI4K2B, TAF1, TTBK1, MAP3K9, PDK4, LMTK3, NEK8, GRK3, WNK4, EPHB3, SGK3, CDK2,
FGR, KDR, DAPK1, TNNI3K, PTK7, PSKH1, AK3, PRKDC, NAGK, GSK3A, IPMK, CDK17, ITPK1, PKM, RBKS, NEK5, TYK2, RET, EIF2AK1, ADPGK, EPHB2, AMHR2, SRPK2, FPGT-TNNI3K, TSSK3,
NTRK2, ERBB3, CILK1, MAP4K2, DSTYK, RPS6KA5, STK32C, CDK1, FN3K, PRKCH, PRKAA2, RIPK4, HIPK4, BRD2, NME5, EPHA3, CSNK1E, RPS6KC1, SIK2, STK31, CDKL4, AK5, NEK1, HSPB8, ATM,
GNE, SMG1, TPTEP2-CSNK1E, UCKL1, MTOR, BUB1B, JAK1, TPK1, STRADB, MERTK, CSNK1A1, HK2, CAMKK1, TEC, CHEK1, FASTK, MLKL, MUSK, NEK9, PDK3, NEK10, BRD3, CERK, CDKN3, EPHA7,
SGK1, RPRD1A, RSKR, LMTK2, GUCY2F, ITPKA, CKMT2, TAF1L, PIM1, FLT3, ACVR1, PANK1, CDK3, TP53RK, C8orf44-SGK3, RIOK3, CDK14, AAK1, TTN, TLK1, LATS2, MAPK1, ADCK2, SIK1, IRAK1,
PIK3R4, MAP4K3, PIM2, LRRK1, GRK6, TESK1, MAST3, SBK1, CDK19, DAPK2, PRKACB

Set: PMC5012864-elife-16220-supp2.xlsx-Up Dn 2 shRNAs-Up
Study: PMC5012864
